Organism: Rattus norvegicus
Source: Gene Ontology annotations
Aspect: biological process
Evidence codes: IBA biological aspect of ancestor; IDA direct assay; IEA electronic annotation; ISO sequence orthology; ISS sequence or structural similarity

Genes annotated directly (7):
- Aqp1 (aquaporin 1): involved in, IDA PMID:7491270; ISO
- Aqp10 (aquaporin 10): involved in, IBA; IEA; ISO
- Aqp11 (aquaporin 11): involved in, ISS; ISO
- Aqp2 (aquaporin 2): involved in, ISO
- Aqp3 (aquaporin 3 (Gill blood group)): involved in, IDA PMID:7517548; IBA; ISO
- Aqp7 (aquaporin 7): acts upstream of or within, ISO | involved in, IDA PMID:9252401; IBA; ISO
- Aqp9 (aquaporin 9): involved in, ISS; IBA; ISO

Shown not to apply (1):
- Aqp11 : involved in, IDA PMID:16650285; ISO

GO term: glycerol transmembrane transport
The directed movement of glycerol across a membrane. Glycerol is 1,2,3-propanetriol, a sweet, hygroscopic, viscous liquid, widely distributed in nature as a constituent of many lipids.
Identifier: GO:0015793
Parent terms: is a polyol transmembrane transport; is a carbohydrate transmembrane transport
